# Hematopoietic PBMC BTO:0001008 81213151614 replicate02-3

Organism: Homo sapiens
Source: Enrichr library ProteomicsDB 2020
Set type: proteins with high abundance in a cell line or tissue by mass spectrometry
Resource: https://www.proteomicsdb.org/

Genes (46):
- EVI5 (ecotropic viral integration site 5)
- KDM6A (lysine demethylase 6A)
- STARD13 (StAR related lipid transfer domain containing 13)
- LARP6 (La ribonucleoprotein 6, translational regulator)
- AHDC1 (AT-hook DNA binding motif containing 1)
- NDEL1 (nudE neurodevelopment protein 1 like 1)
- PRUNE2 (prune homolog 2 with BCH domain)
- GTF2IRD1 (GTF2I repeat domain containing 1)
- PHF12 (PHD finger protein 12)
- TBX3 (T-box transcription factor 3)
- SETDB1 (SET domain bifurcated histone lysine methyltransferase 1)
- FCER1G (Fc epsilon receptor Ig)
- SIK2 (salt inducible kinase 2)
- ARHGAP39 (Rho GTPase activating protein 39)
- LYST (lysosomal trafficking regulator)
- LATS1 (large tumor suppressor kinase 1)
- TNRC18 (trinucleotide repeat containing 18)
- EPC1 (enhancer of polycomb 1)
- ZBTB2 (zinc finger and BTB domain containing 2)
- PHF21A (PHD finger protein 21A)
- ITGB8 (integrin subunit beta 8)
- PPL (periplakin)
- BARD1 (BRCA1 associated RING domain 1)
- TTC21B (tetratricopeptide repeat domain 21B)
- USP40 (ubiquitin specific peptidase 40)
- CSPP1 (centrosome and spindle pole associated protein 1)
- FBXO11 (F-box protein 11)
- ADAT1 (adenosine deaminase tRNA specific 1)
- SREBF2 (sterol regulatory element binding transcription factor 2)
- SNX14 (sorting nexin 14)
- PLXNA2 (plexin A2)
- LMTK2 (lemur tail kinase 2)
- MANSC1 (MANSC domain containing 1)
- REST (RE1 silencing transcription factor)
- TNIK (TRAF2 and NCK interacting kinase)
- RGL2 (ral guanine nucleotide dissociation stimulator like 2)
- CBFA2T2 (CBFA2/RUNX1 partner transcriptional co-repressor 2)
- CASZ1 (castor zinc finger 1)
- POLI (DNA polymerase iota)
- BCOR (BCL6 corepressor)
- TNRC6C (trinucleotide repeat containing adaptor 6C)
- TPCN1 (two pore segment channel 1)
- FAAP100 (FA core complex associated protein 100)
- SENP6 (SUMO specific peptidase 6)
- COG4 (component of oligomeric golgi complex 4)
- TRERF1 (transcriptional regulating factor 1)
